transforming growth factor beta receptor pathway-specific cytoplasmic mediator activity
Homo sapiens, miEAA, miRPathDB GO Molecular function mature

microRNAs (10):
- hsa-miR-675-3p
- hsa-miR-205-5p
- hsa-miR-155-5p
- hsa-miR-145-5p
- hsa-miR-23a-3p
- hsa-miR-200a-3p
- hsa-miR-323a-3p
- hsa-miR-203a-3p
- hsa-miR-18a-5p
- hsa-miR-27a-3p
